protein localization to chromatin (GO:0071168)
Rattus norvegicus, miEAA, GO Annotations indirect mature

microRNAs (2):
- rno-miR-7a-5p
- rno-miR-7b
